Organism: Bos taurus
Source: Gene Ontology annotations
Aspect: biological process
Evidence codes: IBA biological aspect of ancestor; IDA direct assay

Genes annotated directly (7):
- CCK (cholecystokinin): involved in, IDA PMID:11504382
- GAST (gastrin): involved in, IDA PMID:11504382; IBA
- GH1 (growth hormone 1): involved in, IDA PMID:11504382; IDA PMID:24737933
- IGF1 (insulin like growth factor 1): involved in, IDA PMID:24737933
- INS (insulin): involved in, IDA PMID:11504382; IDA PMID:24737933
- OXT (oxytocin/neurophysin I prepropeptide): involved in, IDA PMID:11504382
- PRL (prolactin): involved in, IDA PMID:11504382

Further genes annotated to more specific terms (1):
TRPA1

GO term: response to food
Any process that results in a change in state or activity of a cell or an organism (in terms of movement, secretion, enzyme production, gene expression, etc.) as a result of a food stimulus; food is anything which, when taken into the body, serves to nourish or build up the tissues or to supply body heat.
Identifier: GO:0032094
Parent terms: is a response to nutrient levels; is a response to chemical
Child terms with annotated genes: cellular response to food (1)
